Organism: Homo sapiens
Source: Probes & Drugs

Targets (4):
- ADORA1 (adenosine A1 receptor): biochemical pActivity 6.85
- ADORA2A (adenosine A2a receptor): biochemical pActivity 9.35
- ADORA2B (adenosine A2b receptor): biochemical pActivity 9.35
- ADORA3 (adenosine A3 receptor)

Compound: CGS 24012
